# BGLT3 (beta globin locus transcript 3)

Organism: Homo sapiens
Source: LncTarD

Positively regulated targets (1):
- PTEN (phosphatase and tensin homolog): Chronic myeloid leukemia, ceRNA, tumor-suppressive function(+); Papillary thyroid carcinoma, cancer progression(-);PI3K/AKT signaling pathway(-); PMID 24837367, 33543443
